Relations of Homo sapiens NAPEPLD in MSigDB transcription factor motif sets, through Pathway Commons

NAPEPLD has its expression controlled by HLF; MYOD1; NFIL3; REPIN1; SMAD4; YY1.